Abnormal Testis Development MP:0003830
Mus musculus, Enrichr library MGI Mammalian Phenotype Level 4 2024

Set type: genes associated with a phenotype
Resource: http://www.informatics.jax.org/

Genes (19):
Fshr, Greb1l, Dmrtc2, Map3k4, Nedd4, Acvr2a, Kif18a, Smpd3, Hhat, Dmrt1, Lrp2, Atm, Gadd45g, Slc14a1, Nr5a1, Cdkn1c, Sgta, Clcn2, Cep63
